positive regulation of blood coagulation
Sus scrofa, Gene Ontology annotations

Any process that activates or increases the frequency, rate or extent of blood coagulation.

Identifier: GO:0030194
Synonyms: up regulation of blood coagulation; up-regulation of blood coagulation; upregulation of blood coagulation
Parent terms: is a regulation of blood coagulation; is a positive regulation of coagulation; is a positive regulation of wound healing; is a positive regulation of hemostasis
Regulates: positively regulates blood coagulation
Child terms with annotated genes: activation of blood coagulation via clotting cascade (1); negative regulation of fibrinolysis (5)
Aspect: biological process
Evidence codes: IBA biological aspect of ancestor; IEA electronic annotation; ISS sequence or structural similarity

Genes annotated directly (3):
- F2R (coagulation factor II thrombin receptor): involved in, ISS; IBA; IEA
- F2 (coagulation factor II, thrombin): involved in, IBA; IEA
- EMILIN2 (elastin microfibril interfacer 2): involved in, IBA; IEA

Genes annotated directly: involved in, IEA (5):
ENPP4 F12 HPSE NFE2L2 SERPINE1

Further genes annotated to more specific terms (5):
- APOH (apolipoprotein H)
- F3 (coagulation factor III, tissue factor)
- HRG (histidine rich glycoprotein)
- SERPINF2 (serpin family F member 2)
- THBS1 (thrombospondin 1)
